Organism: Homo sapiens
Source: miEAA, GO Annotations indirect mature

microRNAs (305):
hsa-miR-486-3p, hsa-miR-6753-3p, hsa-miR-30b-3p, hsa-miR-6127, hsa-miR-1193, hsa-miR-497-5p, hsa-miR-505-3p, hsa-miR-155-3p, hsa-miR-7157-5p, hsa-miR-20a-5p, hsa-miR-6868-3p, hsa-miR-3929, hsa-miR-6794-3p, hsa-miR-7-2-3p, hsa-miR-4714-5p, hsa-miR-3187-3p, hsa-miR-29b-1-5p, hsa-miR-7852-3p, hsa-miR-4639-3p, hsa-miR-144-3p, hsa-miR-4481, hsa-miR-4801, hsa-miR-6814-5p, hsa-miR-7106-5p, hsa-miR-297,
hsa-miR-223-5p, hsa-miR-3145-5p, hsa-miR-4768-3p, hsa-miR-4703-5p, hsa-miR-4649-3p, hsa-miR-22-3p, hsa-miR-30b-5p, hsa-miR-6778-5p, hsa-miR-580-5p, hsa-miR-4691-5p, hsa-miR-149-3p, hsa-miR-520d-3p, hsa-miR-16-5p, hsa-miR-3616-5p, hsa-miR-1296-5p, hsa-miR-369-3p, hsa-miR-574-5p, hsa-miR-4685-3p, hsa-miR-561-3p, hsa-miR-6884-3p, hsa-miR-6835-3p, hsa-miR-1470, hsa-miR-665, hsa-miR-145-5p, hsa-miR-23a-3p,
hsa-miR-520e-3p, hsa-miR-6752-5p, hsa-miR-140-3p, hsa-miR-6838-3p, hsa-miR-4728-5p, hsa-miR-7107-3p, hsa-miR-511-3p, hsa-miR-6077, hsa-miR-20b-5p, hsa-miR-32-5p, hsa-miR-6780b-3p, hsa-miR-363-3p, hsa-miR-412-3p, hsa-miR-302c-3p, hsa-miR-548h-3p, hsa-miR-5002-3p, hsa-miR-519d-3p, hsa-miR-4422, hsa-miR-548s, hsa-miR-6848-3p, hsa-miR-518a-5p, hsa-miR-3606-3p, hsa-miR-4524a-3p, hsa-miR-92b-3p, hsa-miR-588,
hsa-miR-615-5p, hsa-miR-1245a, hsa-miR-4684-3p, hsa-miR-548am-3p, hsa-miR-200a-3p, hsa-miR-5088-3p, hsa-miR-186-3p, hsa-miR-649, hsa-miR-3650, hsa-miR-302b-3p, hsa-miR-6507-5p, hsa-miR-1-3p, hsa-miR-4538, hsa-miR-3913-5p, hsa-miR-6799-5p, hsa-miR-1288-3p, hsa-miR-5196-3p, hsa-miR-548x-3p, hsa-miR-154-5p, hsa-miR-302e, hsa-miR-6788-5p, hsa-miR-340-5p, hsa-miR-4329, hsa-miR-6754-3p, hsa-miR-5195-5p,
hsa-miR-527, hsa-miR-1294, hsa-miR-370-5p, hsa-miR-5589-5p, hsa-miR-30c-1-3p, hsa-miR-8079, hsa-miR-1827, hsa-miR-519e-5p, hsa-miR-3927-3p, hsa-miR-4793-5p, hsa-miR-3124-3p, hsa-miR-3646, hsa-miR-4435, hsa-miR-9500, hsa-miR-193b-3p, hsa-miR-372-3p, hsa-miR-3917, hsa-miR-5087, hsa-let-7f-5p, hsa-miR-4745-5p, hsa-miR-4267, hsa-miR-484, hsa-miR-146a-5p, hsa-miR-6503-5p, hsa-miR-876-3p,
hsa-miR-4716-5p, hsa-miR-141-5p, hsa-miR-17-5p, hsa-miR-4703-3p, hsa-miR-3692-3p, hsa-miR-6842-5p, hsa-miR-548g-3p, hsa-miR-145-3p, hsa-miR-6734-3p, hsa-miR-515-5p, hsa-miR-642a-5p, hsa-miR-302a-3p, hsa-miR-4781-3p, hsa-miR-519d-5p, hsa-miR-4284, hsa-miR-3668, hsa-miR-15b-5p, hsa-miR-4722-5p, hsa-miR-3689a-3p, hsa-miR-367-3p, hsa-miR-887-5p, hsa-miR-335-5p, hsa-miR-6875-5p, hsa-miR-143-3p, hsa-miR-520h,
hsa-miR-6130, hsa-miR-149-5p, hsa-miR-4733-5p, hsa-miR-513c-3p, hsa-miR-6834-5p, hsa-miR-6893-5p, hsa-miR-548bb-3p, hsa-miR-30c-5p, hsa-miR-5196-5p, hsa-miR-1305, hsa-miR-6129, hsa-miR-331-3p, hsa-miR-142-5p, hsa-miR-4795-5p, hsa-miR-520b-3p, hsa-miR-520a-3p, hsa-miR-150-5p, hsa-miR-6838-5p, hsa-let-7c-3p, hsa-miR-6883-5p, hsa-miR-4316, hsa-miR-548ac, hsa-miR-200c-3p, hsa-miR-3942-5p, hsa-miR-4524a-5p,
hsa-miR-5590-3p, hsa-miR-548aw, hsa-miR-195-5p, hsa-miR-3662, hsa-miR-30a-5p, hsa-miR-15b-3p, hsa-miR-520c-3p, hsa-miR-567, hsa-miR-495-3p, hsa-miR-3934-3p, hsa-miR-6133, hsa-miR-3188, hsa-miR-1273h-5p, hsa-miR-424-5p, hsa-miR-93-5p, hsa-miR-3689c, hsa-miR-324-3p, hsa-miR-3126-5p, hsa-miR-3663-5p, hsa-miR-103a-3p, hsa-miR-513a-3p, hsa-miR-155-5p, hsa-let-7e-5p, hsa-miR-2467-3p, hsa-miR-4287,
hsa-miR-9-5p, hsa-miR-1264, hsa-miR-6792-3p, hsa-miR-99a-3p, hsa-miR-106b-3p, hsa-miR-6867-5p, hsa-miR-7155-3p, hsa-miR-15a-5p, hsa-miR-877-3p, hsa-miR-378a-5p, hsa-miR-4645-3p, hsa-miR-3202, hsa-miR-7110-5p, hsa-miR-382-3p, hsa-miR-4527, hsa-miR-3119, hsa-miR-99b-3p, hsa-miR-140-5p, hsa-miR-5008-5p, hsa-miR-5688, hsa-miR-4747-5p, hsa-miR-6513-5p, hsa-miR-4257, hsa-miR-30d-5p, hsa-miR-124-3p,
hsa-miR-30e-5p, hsa-miR-6785-5p, hsa-miR-1233-5p, hsa-miR-3667-3p, hsa-miR-106b-5p, hsa-miR-503-5p, hsa-miR-373-3p, hsa-miR-548ae-3p, hsa-miR-548aq-3p, hsa-miR-4688, hsa-miR-4731-5p, hsa-miR-512-3p, hsa-miR-302d-3p, hsa-miR-548j-3p, hsa-miR-4432, hsa-miR-3136-3p, hsa-miR-3122, hsa-miR-4755-3p, hsa-miR-450a-1-3p, hsa-miR-573, hsa-miR-4719, hsa-miR-4524b-5p, hsa-miR-106a-5p, hsa-miR-4510, hsa-miR-490-3p,
hsa-miR-6779-5p, hsa-miR-548d-3p, hsa-miR-95-5p, hsa-miR-4698, hsa-miR-940, hsa-miR-24-3p, hsa-miR-548aj-3p, hsa-miR-3689b-3p, hsa-miR-6749-3p, hsa-miR-8070, hsa-miR-6821-5p, hsa-miR-92a-3p, hsa-miR-4731-3p, hsa-miR-6831-5p, hsa-miR-4667-3p, hsa-miR-4701-5p, hsa-miR-25-3p, hsa-miR-6837-3p, hsa-miR-6756-3p, hsa-miR-30c-2-3p, hsa-miR-7-5p, hsa-miR-4455, hsa-miR-526b-3p, hsa-miR-6747-5p, hsa-miR-320a-3p,
hsa-miR-1303, hsa-miR-646, hsa-miR-7977, hsa-miR-6871-5p, hsa-miR-5695, hsa-miR-6131, hsa-miR-6818-5p, hsa-miR-139-5p, hsa-miR-4453, hsa-miR-6743-5p, hsa-miR-146b-5p, hsa-miR-4533, hsa-miR-4310, hsa-miR-671-5p, hsa-miR-7-1-3p, hsa-miR-299-5p, hsa-miR-197-3p, hsa-miR-338-3p, hsa-miR-6079, hsa-miR-6808-5p, hsa-miR-26a-5p, hsa-miR-500a-5p, hsa-miR-193a-5p, hsa-miR-6780a-5p, hsa-miR-548z,
hsa-miR-4478, hsa-miR-7160-5p, hsa-miR-548ah-3p, hsa-miR-520g-3p, hsa-miR-6843-3p

microRNA set: actin filament-based movement (GO:0030048)
